DYRK1A (dual specificity tyrosine phosphorylation regulated kinase 1A)
Homo sapiens, KEA3, mentha library

Content: binding partners from mentha

Interacting proteins (72):
- ABCD3 (ATP binding cassette subfamily D member 3)
- AMPH (amphiphysin)
- APP (amyloid beta precursor protein)
- BARD1 (BRCA1 associated RING domain 1)
- BTRC (beta-transducin repeat containing E3 ubiquitin protein ligase)
- CCDC8 (coiled-coil domain containing 8 subunit of 3M complex)
- CCNA2 (cyclin A2)
- CCNL2 (cyclin L2)
- CLASRP (CLK4 associating serine/arginine rich protein)
- CLTC (clathrin heavy chain)
- CREBBP (CREB binding lysine acetyltransferase)
- CTBP1 (C-terminal binding protein 1)
- DCAF7 (DDB1 and CUL4 associated factor 7)
- DNM1 (dynamin 1)
- DYNLL1 (dynein light chain LC8-type 1)
- DYNLL2 (dynein light chain LC8-type 2)
- DYRK1A (dual specificity tyrosine phosphorylation regulated kinase 1A)
- EGLN2 (egl-9 family hypoxia inducible factor 2)
- ELAVL1 (ELAV like RNA binding protein 1)
- EP300 (EP300 lysine acetyltransferase)
- FAM117A (family with sequence similarity 117 member A)
- FAM117B (family with sequence similarity 117 member B)
- FAM53C (family with sequence similarity 53 member C)
- FNTA (farnesyltransferase, CAAX box, subunit alpha)
- FNTB (farnesyltransferase, CAAX box, subunit beta)
- FOXR2 (forkhead box R2)
- GLCCI1 (glucocorticoid induced 1)
- H2BC3 (H2B clustered histone 3)
- H3C12 (H3 clustered histone 12)
- H4C16 (H4 histone 16)
- HIPK2 (homeodomain interacting protein kinase 2)
- ID2 (inhibitor of DNA binding 2)
- ISG15 (ISG15 ubiquitin like modifier)
- KIAA0232 (KIAA0232)
- KPRP (keratinocyte proline rich protein)
- LATS2 (large tumor suppressor kinase 2)
- LIN52 (lin-52 DREAM MuvB core complex component)
- LIPH (lipase H)
- LRCH3 (leucine rich repeats and calponin homology domain containing 3)
- LZTS2 (leucine zipper tumor suppressor 2)
- MAP3K1 (mitogen-activated protein kinase kinase kinase 1)
- MAP3K5 (mitogen-activated protein kinase kinase kinase 5)
- MED23 (mediator complex subunit 23)
- MOV10 (Mov10 RNA helicase)
- NXF1 (nuclear RNA export factor 1)
- NXF2B (nuclear RNA export factor 2B)
- PPP1R3F (protein phosphatase 1 regulatory subunit 3F)
- PRKACA (protein kinase cAMP-activated catalytic subunit alpha)
- PRKACB (protein kinase cAMP-activated catalytic subunit beta)
- PRKAR1A (protein kinase cAMP-dependent type I regulatory subunit alpha)
- PRKN (parkin RBR E3 ubiquitin protein ligase)
- RAD54L2 (RAD54 like 2)
- RB1 (RB transcriptional corepressor 1)
- RBL1 (RB transcriptional corepressor like 1)
- RBL2 (RB transcriptional corepressor like 2)
- RFPL2 (ret finger protein like 2)
- RNF169 (ring finger protein 169)
- SFN (stratifin)
- SH3GL2 (SH3 domain containing GRB2 like 2, endophilin A1)
- SIPA1L1 (signal induced proliferation associated 1 like 1)
- SMAD3 (SMAD family member 3)
- SNCA (synuclein alpha)
- SRSF1 (serine and arginine rich splicing factor 1)
- SRSF4 (serine and arginine rich splicing factor 4)
- SRSF5 (serine and arginine rich splicing factor 5)
- TBP (TATA-box binding protein)
- TRAF3 (TNF receptor associated factor 3)
- TROAP (trophinin associated protein)
- XPO1 (exportin 1)
- YWHAB (tyrosine 3-monooxygenase/tryptophan 5-monooxygenase activation protein beta)
- YWHAE (tyrosine 3-monooxygenase/tryptophan 5-monooxygenase activation protein epsilon)
- YWHAG (tyrosine 3-monooxygenase/tryptophan 5-monooxygenase activation protein gamma)
